# HCC1187 BREAST TenPx20

Organism: Homo sapiens
Source: Enrichr library CCLE Proteomics 2020
Set type: proteins with high abundance in a cell line or tissue by mass spectrometry
Resource: https://portals.broadinstitute.org/ccle

Genes (606):
ABCF1, ABHD5, ABL2, ABRACL, ACAA2, ACTBL2, ADGRB1, ADGRL2, ADGRV1, ADPRS, ADSS1, AFP, AGPAT3, AKAP8L, AKR1A1, ALDH1L2, ALDOB, ANKH, ANKRD12, ANKS1A, ANO8, ANP32E, ANXA7, APOC3, APOH,
APOL6, ARHGAP22, ARHGEF17, ARHGEF37, ARK2N, ARL14EP, ARMC6, ASAP3, ASB6, ASGR2, ASS1, ATF6B, ATG4A, ATG4D, ATMIN, ATP11C, ATXN7L3B, B2M, B3GNT9, BAG5, BAHCC1, BANF1, BANP, BCL2, BEND7,
BET1, BGN, BIRC2, BMP7, BOLA1, BPHL, BRDT, BST2, BTBD8, BTF3L4, BTN3A2, BTN3A3, C1orf198, C1orf210, C1orf35, C1orf50, C1R, C1S, C21orf91, C5orf15, CALD1, CALR, CARM1, CASP1, CBR3,
CBS, CC2D1B, CCDC102A, CCDC57, CCDC6, CCDC61, CCDC88C, CCDC9B, CDC37, CDC42BPG, CDC42EP4, CDH19, CDYL, CEBPB, CEBPD, CEP170B, CEP350, CEP41, CEP85, CHFR, CHGA, CHI3L1, CILP2, CLIP2, CLMN,
CMPK1, CMPK2, CNOT12, CNOT2, CNOT7, CNTRL, COG6, COL21A1, COL26A1, COLEC10, COMP, CPNE6, CPTP, CRABP2, CREB5, CRYAB, CSTB, CT45A1, CTAG1A, CTNNBIP1, CYP1B1, DAB2IP, DCAF10, DCAF7, DCUN1D5,
DDAH2, DDIT4, DHTKD1, DNAJB12, DNAJC2, DNAJC9, DNM3, DPH2, DPYSL4, EAF1, EBF3, EBF4, ECHDC3, EDIL3, EFCAB5, EFNA5, EIF2AK2, EIF2B3, EIF5, ELOF1, EMILIN2, ENG, EPM2A, EPSTI1, ERI3,
ERICH1, ETNK2, FAM120C, FAM171A2, FAM185A, FAM193B, FAM234B, FAM241B, FAT2, FBLN1, FBLN7, FBXL19, FBXO42, FBXW5, FDPS, FGD5, FHIP2B, FHL3, FKBPL, FLAD1, FLT1, FOXC1, FOXP4, FXYD6, FZD1,
GAB2, GABPA, GABPB2, GALT, GAS6, GBP1, GET3, GFUS, GGPS1, GIMAP4, GLUD2, GOLPH3L, GORAB, GPBP1L1, GPD1, GPM6A, GRB14, GRP, GSDMD, GTF2I, GTPBP3, HADH, HAPLN3, HAUS3, HAUS5,
HAUS7, HAUS8, HBP1, HDAC2, HEBP1, HEPH, HERC6, HES1, HGH1, HK3, HLA-A, HLA-B, HLA-C, HMG20B, HMGN5, HOMER3, HP, HPCAL4, HRC, HSF1, HSPA14, HSPA1A, HSPA6, HTATSF1, HTRA1,
ICOSLG, ID4, IFFO2, IFIT2, IFIT3, IFRD1, ILRUN, INPP5B, INSM1, IP6K1, IRAK1, IRF2BPL, IRF9, IRS4, IRX5, ISG15, ISOC1, ISYNA1, ITGA7, ITIH1, KATNA1, KCNB2, KCTD15, KCTD9, KDM4C,
KHDRBS2, KIAA1217, KIAA1328, KIF21B, KIT, KLC1, KLC3, KLHDC7B, KLHL25, KLHL4, KPNA6, LAP3, LDAF1, LFNG, LGALS1, LIPG, LMNA, LNP, LPL, LRRK2, LUC7L2, LYSMD1, MACROD2, MAGEB1, MAGOHB,
MAP2K6, MAP2K7, MAP4, MAP7D1, MAPKAPK2, MARCKS, MARCKSL1, MASP1, MAST3, MBNL3, MCAM, MCF2L, MCM9, MED12L, MED22, MED30, MEX3A, MFAP2, MGP, MGST1, MICALL1, MIER3, MIS12, MKRN1, MLLT1,
MLXIPL, MOCOS, MSRB3, MTF1, MTFR1L, MUC19, MVD, MX1, MYSM1, N4BP1, NACC1, NAPG, NASP, NAV2, NECTIN4, NEDD9, NELFE, NFASC, NFIB, NFIX, NHSL3, NKX2-5, NOTCH1, NOTCH3, NPR3,
NR2F6, NR3C1, NRDC, NRP1, NSG2, NTAN1, NUDT3, NUDT5, NYNRIN, OAS1, OAS2, OASL, OGA, OPTN, OTUB1, OTUD4, OTUD7A, OTUD7B, PABPC4, PADI2, PAIP1, PALMD, PAPSS1, PARP10, PCNA,
PCNT, PCP4L1, PCSK2, PCYT1A, PCYT1B, PDE3B, PDGFC, PDLIM2, PDLIM4, PDXK, PEF1, PEG3, PELI1, PGD, PHACTR3, PHACTR4, PI4KB, PIK3R3, PITX1, PKP1, PLCE1, PLEKHA4, PLEKHF1, PLEKHF2, PLIN4,
PLS3, PLXDC2, PLXNA2, PLXNB3, PMS1, PMS2CL, PNMA5, POGK, POLE2, POLR3GL, POLR3H, POMK, POTEI, PPIF, PPP1CB, PPP1R16A, PPP1R18, PPP2R2D, PPP4C, PPP4R1, PPP4R2, PPP4R3A, PRDX1, PRIMPOL, PRKAB2,
PRKAR1B, PRKRIP1, PROM1, PRPF18, PRPF40A, PRRC2A, PRRC2C, PRUNE1, PRXL2A, PSMD10, PSMD5, PSME1, PSTPIP2, PTN, PTPRF, PUM1, PURB, PURG, PYGO2, QKI, QTMAN, RAB40C, RAB9A, RABEP2, RABL3,
RANBP3, RARRES1, RBBP4, RBM38, RBM4B, RBM8A, RBMS1, RBSN, RECQL4, REEP1, RELB, REM1, RFESD, RIC1, RIGI, RILP, RIMS2, RIOK1, RIPK2, RNF115, RNF213, RNF7, ROR1, RPRD2, RRAGC,
RRAGD, RXRA, RXRB, SAMD8, SAMD9L, SAMHD1, SAPCD2, SASH1, SAV1, SAYSD1, SCG5, SCRIB, SEPHS1, SEPTIN2, SEPTIN6, SEPTIN7, SEPTIN8, SETDB1, SF3B4, SGK2, SH2B2, SH3PXD2B, SHARPIN, SHFL, SIAH1,
SIX2, SKOR1, SLC12A8, SLC22A9, SLC39A14, SLC4A10, SLC6A9, SLC9A3, SLCO3A1, SLITRK4, SMAD1, SMAD9, SOD2, SORBS3, SP6, SP7, SPATA2, SPIDR, SPON2, SRM, SRR, SRRM2, SRSF11, SRSF2, STAP2,
STIL, SUFU, SULT1E1, SVIL, SYDE2, SYNPO2L, SYT7, SYTL4, TACC2, TACSTD2, TAPBP, TAPBPL, TBC1D16, TC2N, TCEAL8, TCEAL9, TDRD12, TEDC1, TGIF1, THRAP3, TIAM1, TLE1, TLE4, TMEM92, TNC,
TNFAIP2, TNFAIP3, TNFAIP8, TNXB, TOB2, TOMM7, TPM4, TPPP, TRADD, TRAF3, TRAPPC13, TRAPPC2L, TRAPPC3, TRIM11, TRIM16, TRIM22, TRIM24, TRIM38, TRIM39, TRIM56, TRMT6, TRNAU1AP, TRPS1, TSC22D4, TSEN15,
TTC9C, TUBA1C, TYMP, UBA7, UBE2L6, UBE2R2, UBL7, UBTD2, UCKL1, UGT1A9, USP46, USP54, UXT, VCAM1, VCP, VEGFA, VSNL1, WNK2, WWC3, XAF1, YAP1, YBX1, YJU2B, ZBTB12, ZBTB33,
ZBTB44, ZBTB45, ZC4H2, ZCCHC24, ZDHHC5, ZFP91, ZFTRAF1, ZFX, ZKSCAN3, ZMAT3, ZMIZ1, ZMYM1, ZMYM4, ZNF100, ZNF205, ZNF276, ZNF277, ZNF282, ZNF394, ZNF436, ZNF595, ZNF618, ZNF691, ZNF738, ZNF777,
ZNF821, ZNF823, ZNF93, ZRANB2, ZSCAN18, ZXDB
